Organism: Mus musculus
Source: miEAA, NPInter mature

microRNAs (3):
- mmu-miR-1941-3p
- mmu-miR-331-3p
- mmu-miR-93-3p

microRNA set: Pcgf3
